YOR338W
Saccharomyces cerevisiae, YeastEnrichr library GO Biological Process 2018

Set type: genes annotated to a Gene Ontology biological process

Genes (68):
AFT1 AFT2 BCY1 BUD32 CAD1 CAT8 CBF1 CSE2 CYC8 DAL81 DST1 ELC1 ESA1 ETT1 EUC1 GAT1 GCN4 GCN5 GLN3 HAC1 HSF1 KIN28 LEO1 LYS14 MAC1
MBF1 MET31 MET32 MGA2 MOT3 PDC2 PDR1 PDR3 PDR8 PFD1 PHO23 POG1 PUT3 RAD9 RGR1 RGT1 RIM101 RIM15 RLM1 RPD3 RPT4 RPT6 SAP30 SAS2 SAS3
SCH9 SDH5 SFL1 SIP3 SIP4 TFG2 TRA1 UME1 UME6 WTM1 WTM2 YAP5 YAP6 YAP7 YJL206C YKE2 YRR1 ZAP1
